# congenital limbs-face contractures-hypotonia-developmental delay syndrome

Organism: Mus musculus
Source: Alliance of Genome Resources disease annotations
Evidence codes: IEA electronic annotation

A syndrome that is characterized by congenital contractures of the limbs and face, resulting in characteristic facial features, hypotonia, and variable degrees of developmental delay and that has material basis in heterozygous mutation in the NALCN gene on chromosome 13q33.

Associated genes (1):
- Nalcn (sodium leak channel, non-selective): implicated via orthology, IEA based on NALCN (Hsa), unc-77 (Cel)

Identifier: DOID:0081048
Synonyms: CLIFAHDD; CLIFAHDD syndrome; congenital contractures of the limbs and face, hypotonia, and developmental delay
Parent terms: is a autosomal dominant disease; is a autosomal recessive disease; is a syndrome; is a Muscle Hypotonia; is a Congenital Limb Deformities; is a Contracture; is a Developmental Disabilities; is a Craniofacial Abnormalities
